GO term: negative regulation of cell adhesion molecule production
Species: Homo sapiens
Database: Gene Ontology annotations
Description: Any process that decreases the rate, frequency or extent of cell adhesion molecule production. Cell adhesion molecule production is the appearance of a cell adhesion molecule as a result of its biosynthesis or a decrease in its catabolism.
Identifier: GO:0060354
Parent terms: is a negative regulation of cellular process; is a regulation of cell adhesion molecule production
Regulates: negatively regulates cell adhesion molecule production
Aspect: biological process
Evidence codes: IDA direct assay; IGI genetic interaction; IMP mutant phenotype

Genes annotated directly (13):
- APOA1 (apolipoprotein A1): involved in, IDA (has input ICAM1; has input VCAM1) PMID:21571275
- CXCL8 (C-X-C motif chemokine ligand 8): acts upstream of or within, IDA (has input CDH1) PMID:29048659
- MIR101-1 (microRNA 101-1): acts upstream of, IMP (has input CLDN5; occurs in brain microvascular endothelial cell) PMID:23554480 | involved in, IDA (has input CDH5; occurs in brain microvascular endothelial cell) PMID:23554480; IDA (has output CDH5; occurs in endothelial cell of umbilical vein) PMID:31934175
- MIR1298 (microRNA 1298): involved in, IDA (has input GJA1; occurs in vascular associated smooth muscle cell) PMID:26025955
- MIR146A (microRNA 146a): involved in, IDA (has input JAM3; occurs in endothelial cell of umbilical vein) PMID:31926946
- MIR206 (microRNA 206): involved in, IDA (has input GJA1; occurs in vascular associated smooth muscle cell; occurs in aorta) PMID:28342807
- MIR20A (microRNA 20a): involved in, IMP (has input GJA1) PMID:22785209
- MIR221 (microRNA 221): involved in, IGI with RNAcentral:URS00002C6949_9606 (occurs in blood vessel endothelial cell) PMID:21310411
- MIR222 (microRNA 222): involved in, IGI with RNAcentral:URS0000170CF4_9606 (occurs in blood vessel endothelial cell) PMID:21310411
- MIR27B (microRNA 27b): involved in, IDA (has input CDH5; has output CDH5) PMID:28396577
- MIR374A (microRNA 374a): involved in, IDA (has input JAM2) PMID:31737197
- NOTCH1 (notch receptor 1): involved in, IMP (has input CDH1; causally upstream of negative regulation of cell-cell adhesion mediated by cadherin) PMID:17984306
- NOTCH4 (notch receptor 4): involved in, IMP (has input CDH1; causally upstream of negative regulation of cell-cell adhesion mediated by cadherin) PMID:17984306

Complexes and other annotated entities (1):
- hsa-miR-155-5p: involved in, IDA (occurs in blood vessel endothelial cell) PMID:21310411
